# negative regulation of sphingolipid biosynthetic process (GO:0090155)

Organism: Homo sapiens
Source: miEAA, GO Annotations indirect mature

microRNAs (15):
hsa-miR-320d, hsa-miR-6089, hsa-miR-4644, hsa-miR-4768-3p, hsa-miR-320e, hsa-miR-320a-3p, hsa-miR-485-5p, hsa-miR-7112-5p, hsa-miR-218-1-3p, hsa-miR-320c, hsa-miR-4722-5p, hsa-miR-19b-3p, hsa-miR-4429, hsa-miR-320b, hsa-miR-6721-5p
